Organism: Homo sapiens
Source: Harmonizome dataset GeneRIF Biological Term Annotations
Set type: biological term
Association: gene-biological term associations from literature-supported statements describing functions of genes
Measurement: association by literature curation

Genes (9):
AR, KDR, RUFY1, TNF, PIM1, BMX, IL6, TNFRSF1B, EGF

Gene list: etk
